glycine transport
Homo sapiens, Harmonizome dataset GO Biological Process Annotations 2025

The directed movement of glycine, aminoethanoic acid, into, out of or within a cell, or between cells, by means of some agent such as a transporter or pore. (Gene Ontology, GO_0015816)

Link: http://amigo.geneontology.org/amigo/term/GO:0015816
Set type: biological process
Association: gene-biological process associations from curated gene annotations
Measurement: association by literature curation

Genes (13):
- SLC25A38 (solute carrier family 25 member 38)
- SLC6A17 (solute carrier family 6 member 17)
- SLC38A5 (solute carrier family 38 member 5)
- SLC6A9 (solute carrier family 6 member 9)
- SLC36A3 (solute carrier family 36 member 3)
- SLC36A2 (solute carrier family 36 member 2)
- SLC36A1 (solute carrier family 36 member 1)
- SLC6A5 (solute carrier family 6 member 5)
- SLC7A8 (solute carrier family 7 member 8)
- SLC6A14 (solute carrier family 6 member 14)
- SLC6A7 (solute carrier family 6 member 7)
- SLC6A20 (solute carrier family 6 member 20)
- SLC32A1 (solute carrier family 32 member 1)
